antioxidant activity
Saccharomyces cerevisiae S288C, Gene Ontology annotations

Inhibition of the reactions brought about by dioxygen (O2) or peroxides. Usually the antioxidant is effective because it can itself be more easily oxidized than the substance protected. The term is often applied to components that can trap free radicals, thereby breaking the chain reaction that normally leads to extensive biological damage.

Identifier: GO:0016209
Parent terms: is a molecular_function
Child terms with annotated genes: glutathione-disulfide reductase (NADPH) activity (4); peroxidase activity (15); superoxide dismutase activity (6); thioredoxin-disulfide reductase (NADPH) activity (2); sulfiredoxin activity (1); glutathione dehydrogenase (ascorbate) activity (2)
Aspect: molecular function
Evidence codes: IDA direct assay; IEA electronic annotation

Genes annotated directly (2):
- CUP1-1 (metallothionein CUP1-1): enables, IDA PMID:8367458
- CUP1-2 (metallothionein CUP1-2): enables, IDA PMID:8367458

Genes annotated directly: enables, IEA (4):
DOT5, PRX1, TSA1, TSA2

Further genes annotated to more specific terms (24):
- MRP1 (mitochondrial 37S ribosomal protein mS43 MRP1)
- GLR1 (glutathione-disulfide reductase GLR1)
- GTO1 (omega-class glutathione transferase)
- GPX1 (glutathione peroxidase GPX1)
- TRR2 (thioredoxin-disulfide reductase TRR2)
- SOD2 (superoxide dismutase SOD2)
- GRX6 (glutathione-disulfide reductase GRX6)
- GRX7 (glutathione-disulfide reductase GRX7)
- AHP1 (thioredoxin peroxidase AHP1)
- CTA1 (catalase A)
- GPX2 (glutathione peroxidase GPX2)
- GTT1 (bifunctional glutathione transferase/peroxidase)
- TRR1 (thioredoxin-disulfide reductase TRR1)
- URE2 (glutathione peroxidase)
- CTT1 (catalase T)
- SOD1 (superoxide dismutase SOD1)
- CCP1 (cytochrome-c peroxidase)
- SRX1 (sulfiredoxin)
- GRX1 (dithiol glutaredoxin GRX1)
- RSM26 (mitochondrial 37S ribosomal protein mS42 RSM26)
- ECM4 (S-glutathionyl-(chloro)hydroquinone reductase)
- HYR1 (peroxiredoxin HYR1)
- GRX8 (glutathione-disulfide reductase GRX8)
- GRX2 (dithiol glutaredoxin GRX2)
